Organism: Rattus norvegicus
Source: Rat Genome Database, Mammalian Phenotype annotations

Genes whose perturbation gives this phenotype (2):
- Prkdc (protein kinase, DNA-activated, catalytic subunit): PMID:22981234
- Il2rg (interleukin 2 receptor subunit gamma): PMID:20111598

Phenotype: thymus hypoplasia
decrease in the number of normal cells in normal arrangement in the thymus, typically resulting in decreased size
Identifier: MP:0001823
Synonyms: hypoplastic thymus; thymic hypoplasia
Parent terms: is a small thymus
